# PMC10363146-41598 2023 38681 MOESM1 ESM.pdf-345-PASK PASK

Organism: Homo sapiens
Source: Enrichr library Rummagene kinases
Set type: gene sets mined from supplementary tables of open-access papers
Resource: https://rummagene.com/

Genes (24):
SPRED3 BHLHE40 ATP10A PDE3A STAT3 ZFP36L1 SHROOM4 IRAK2 CRLF3 DCTN1 DYSF CCN1 SDC3 VMP1 ARL5B RXFP2 IRF9 LONRF3 LTB4R2 DUSP1 PRKCB USP37 CHIC2 CHFR

Study: PMC10363146
